# regulation of rRNA stability

Organism: Bos taurus
Source: Gene Ontology annotations
Aspect: biological process
Evidence codes: IEA electronic annotation

Any process that modulates the propensity of rRNA molecules to degradation. Includes processes that both stabilize and destabilize rRNAs.

Genes annotated directly (1):
- DDX49 (DEAD-box helicase 49): involved in, IEA

Identifier: GO:0044357
Synonyms: regulation of ribosomal RNA stability
Parent terms: is a regulation of RNA stability; is a regulation of rRNA catabolic process
